genetic disease (part 3 of 5)
Mus musculus, Rat Genome Database disease ontology annotations

A disease that has material basis in genetic variations in the human genome.

Identifier: DOID:630
Synonyms: genetic diseases; Genetic Disorder; genetic disorders; Hereditary Disease; Hereditary Diseases; HEREDITARY DISORDER
Parent terms: is a Congenital, Hereditary, and Neonatal Diseases and Abnormalities
Child terms with annotated genes: desquamative interstitial pneumonia (1); monogenic disease (4739); hereditary lymphedema (20); telomere biology disorder (1); progressive familial intrahepatic cholestasis (14); chromosomal disease (378); adrenocorticotropic hormone deficiency (2); familial hypertrophic cardiomyopathy (86); polygenic disease (144); Cenani-Lenz syndactyly syndrome (1); advanced sleep phase syndrome 3 (1); frontotemporal dementia and/or amyotrophic lateral sclerosis 3 (1); frontotemporal dementia and/or amyotrophic lateral sclerosis 4 (2); atrial heart septal defect 3 (1); atrial heart septal defect 4 (1); cataract 27 (2); brachydactyly type B1 (1); brachydactyly type E1 (2); brachydactyly type B2 (1); brachydactyly type E2 (1); brachydactyly type A1C (1); brachydactyly type A1D (1); thalassemia (116); primary hypertrophic osteoarthropathy (2); Marfan syndrome (98); Kallmann syndrome (11); inherited metabolic disorder (3037); BOCKENHEIMER SYNDROME (1); Nervous System Heredodegenerative Disorders (1206); Familial Dysalbuminemic Hyperthyroxinemia (1); Hereditary Eye Diseases (619); Aquaporin 1 Deficiency (1); Familial Hemophagocytic Lymphohistiocytoses (9); Familial Mixed Cryoglobulinemia (1); Sacral Agenesis with Vertebral Anomalies (1); Laminopathies (47); Congenital Hepatic Fibrosis (5); Nonimmune Chronic Idiopathic Neutropenia, Adult (2); Hereditary Neoplastic Syndromes (610); Genetic Skin Diseases (726); Familial Cirrhosis (1); Dwarfism (844); Congenital Pain Insensitivity (21)
Further genes annotated only to more specific terms: 3652
Evidence codes: IEP expression pattern; ISO sequence orthology

Genes annotated directly, continued:
- Hspa9: ISO from ClinVar PMID:25741868
- Hspb1: ISO from ClinVar PMID:15122254
- Hspb8: ISO from ClinVar PMID:17344846
- Hspd1: ISO from ClinVar PMID:25741868
- Hspg2: ISO from ClinVar PMID:25741868
- Htra1: ISO from ClinVar PMID:25741868
- Htra2: ISO from ClinVar PMID:28492532
- Huwe1: ISO from ClinVar PMID:18414213
- Hyal2: ISO from ClinVar PMID:25741868
- Hycc1: ISO from ClinVar PMID:17576681
- Hydin: ISO from ClinVar PMID:25741868
- Iars1: ISO from ClinVar PMID:11584022
- Iars2: ISO from ClinVar PMID:17576681
- Iba57: ISO from ClinVar PMID:25741868
- Idh2: ISO from ClinVar PMID:20171147
- Ids: ISO from ClinVar PMID:10671065
- Idua (iduronidase, alpha-L): ISO from ClinVar PMID:10215409; ISO from ClinVar PMID:10738517; ISO from ClinVar PMID:11735025
- Ier3ip1: ISO from ClinVar PMID:25741868
- Ifih1: ISO from ClinVar PMID:25620204
- Ifitm5: ISO from ClinVar PMID:28492532
- Ifngr1: ISO from ClinVar PMID:25741868
- Ifngr2: ISO from ClinVar PMID:28492532
- Ift122: ISO from ClinVar PMID:25741868
- Ift140: ISO from ClinVar PMID:25741868
- Ift172: ISO from ClinVar PMID:24140113
- Ift54: ISO from ClinVar PMID:28492532
- Ift74: ISO from ClinVar PMID:25741868
- Ift81 (intraflagellar transport 81): ISO from ClinVar PMID:28492532
- Igf1r: ISO from ClinVar PMID:14657428
- Igfals: ISO from ClinVar PMID:25741868
- Ighmbp2: ISO from ClinVar PMID:11528396
- Igsf1: ISO from ClinVar PMID:25741868
- Ihh: ISO from ClinVar PMID:12632327
- Ikbkb: ISO from ClinVar PMID:25741868
- Il10ra: ISO from ClinVar PMID:28492532
- Il12rb1: ISO from ClinVar PMID:25741868
- Il1rapl1: ISO from ClinVar PMID:25741868
- Il21r: ISO from ClinVar PMID:22235133
- Il2rg: ISO from ClinVar PMID:10794431
- Il7r: ISO from ClinVar PMID:25741868
- Ildr1: ISO from ClinVar PMID:24033266
- Impdh1: ISO from ClinVar PMID:28492532
- Impg2: ISO from ClinVar PMID:28492532
- Inf2: ISO from ClinVar PMID:22187985
- Inpp5e: ISO from ClinVar PMID:10577920
- Inpp5k: ISO from ClinVar PMID:25741868
- Inppl1: ISO from ClinVar PMID:28492532
- Insl3: ISO from ClinVar PMID:11095425
- Insr (insulin receptor): ISO from ClinVar PMID:25741868
- Ints1: ISO from ClinVar PMID:25741868
- Intu: ISO from ClinVar PMID:28492532
- Invs: ISO from ClinVar PMID:25741868
- Ipo8: ISO from ClinVar PMID:25741868
- Iqcb1: ISO from ClinVar PMID:25741868
- Iqsec2: ISO from ClinVar PMID:17576681
- Irak4: ISO from ClinVar PMID:28492532
- Ireb2: ISO from ClinVar PMID:28492532
- Irf2bpl: ISO from ClinVar PMID:25741868
- Irf6 (interferon regulatory factor 6): ISO from ClinVar PMID:12219090
- Irf8: ISO from ClinVar PMID:28492532
- Irx5: ISO from ClinVar PMID:28492532
- Isca2: ISO from ClinVar PMID:28492532
- Iscu: ISO from ClinVar PMID:28492532
- Itch: ISO from ClinVar PMID:25741868
- Itga2b: ISO from ClinVar PMID:25741868
- Itga3: ISO from ClinVar PMID:25741868
- Itga6: ISO from ClinVar PMID:25741868
- Itga8: ISO from ClinVar PMID:28492532
- Itgb2: ISO from ClinVar PMID:28492532
- Itgb3: ISO from ClinVar PMID:25741868
- Itgb4: ISO from ClinVar PMID:25741868
- Itk: ISO from ClinVar PMID:28492532
- Itm2b: ISO from ClinVar PMID:28492532
- Itpa: ISO from ClinVar PMID:26224535
- Itpr1: ISO from ClinVar PMID:10664581; ISO from ClinVar PMID:17576681
- Itsn1: ISO from ClinVar PMID:25741868
- Jak1: ISO from ClinVar PMID:25741868
- Jak3: ISO from ClinVar PMID:25741868
- Jam3: ISO from ClinVar PMID:28492532
- Jarid2: ISO from ClinVar PMID:28492532
- Kansl1: ISO from ClinVar PMID:24056718
- Kat6a: ISO from ClinVar PMID:17374998; ISO from ClinVar PMID:25728775
- Kat6b (K(lysine) acetyltransferase 6B): ISO from ClinVar PMID:22265014
- Kat8: ISO from ClinVar PMID:33057194
- Katnb1: ISO from ClinVar PMID:25741868
- Kbtbd13: ISO from ClinVar PMID:25741868
- Kcna1: ISO from ClinVar PMID:23349320
- Kcna2: ISO from ClinVar PMID:15694325
- Kcna5: ISO from ClinVar PMID:25741868
- Kcnb1 (potassium voltage gated channel, Shab-related subfamily, member 1): ISO from ClinVar PMID:1881453
- Kcnc1: ISO from ClinVar PMID:25401298
- Kcnc3 (potassium voltage gated channel, Shaw-related subfamily, member 3): ISO from ClinVar PMID:28492532
- Kcnd2: ISO from ClinVar PMID:19171772
- Kcnh1: ISO from ClinVar PMID:25741868
- Kcnh5 (potassium voltage-gated channel, subfamily H (eag-related), member 5): ISO from ClinVar PMID:28492532
- Kcnj1: ISO from ClinVar PMID:25741868
- Kcnj10 (potassium inwardly-rectifying channel, subfamily J, member 10): ISO from ClinVar PMID:19289823
- Kcnj11 (potassium inwardly rectifying channel, subfamily J, member 11): ISO from ClinVar PMID:15580558
- Kcnk3: ISO from ClinVar PMID:28492532
- Kcnk9: ISO from ClinVar PMID:10734076
- Kcnma1 (potassium large conductance calcium-activated channel, subfamily M, alpha member 1): ISO from ClinVar PMID:25741868
- Kcnn2: ISO from ClinVar PMID:28917524
- Kcnn4: ISO from ClinVar PMID:25741868
- Kcnq2: ISO from ClinVar PMID:10363917
- Kcnq3: ISO from ClinVar PMID:16235065
- Kcnq4 (potassium voltage-gated channel, subfamily Q, member 4): ISO from ClinVar PMID:24033266
- Kcnq5: ISO from ClinVar PMID:25741868
- Kcnt1: ISO from ClinVar PMID:17576681
- Kcnt2: ISO from ClinVar PMID:25741868
- Kcnv2: ISO from ClinVar PMID:16909397
- Kctd17: ISO from ClinVar PMID:28492532
- Kctd7: ISO from ClinVar PMID:22748208
- Kdf1 (keratinocyte differentiation factor 1): ISO from ClinVar PMID:25741868
- Kdm1a: ISO from ClinVar PMID:25741868
- Kdm2b: ISO from ClinVar PMID:28492532
- Kdm3b: ISO from ClinVar PMID:25741868
- Kdm4b: ISO from ClinVar PMID:25741868
- Kdm5b: ISO from ClinVar PMID:25741868
- Kdm5c: ISO from ClinVar PMID:15586325
- Kdm6a: ISO from ClinVar PMID:23076834
- Kdm6b: ISO from ClinVar PMID:25741868
- Kidins220: ISO from ClinVar PMID:25741868
- Kif11: ISO from ClinVar PMID:22284827
- Kif12: ISO from ClinVar PMID:28492532
- Kif14: ISO from ClinVar PMID:25741868
- Kif1a: ISO from ClinVar PMID:17576681
- Kif1c: ISO from ClinVar PMID:25741868
- Kif21a: ISO from ClinVar PMID:25741868
- Kif22: ISO from ClinVar PMID:12727876
- Kif2a: ISO from ClinVar PMID:28492532
- Kif5a: ISO from ClinVar PMID:25741868
- Kif7: ISO from ClinVar PMID:16199547
- Kiss1r: ISO from ClinVar PMID:25741868
- Kitl: ISO from ClinVar PMID:28492532
- Klf1: ISO from ClinVar PMID:28492532
- Klf7: ISO from ClinVar PMID:17434132
- Klhl24: ISO from ClinVar PMID:25741868
- Klhl3: ISO from ClinVar PMID:24641320
- Klhl40: ISO from ClinVar PMID:25741868
- Klhl41: ISO from ClinVar PMID:25741868
- Klhl7: ISO from ClinVar PMID:27392078
- Klhl9: ISO from ClinVar PMID:28492532
- Kmt2a: ISO from ClinVar PMID:18414213
- Kmt2b (lysine (K)-specific methyltransferase 2B): ISO from ClinVar PMID:25405613
- Kmt2c: ISO from ClinVar PMID:25741868
- Kmt2d: ISO from ClinVar PMID:11526114
- Kmt2e: ISO from ClinVar PMID:17576681
- Kmt5b: ISO from ClinVar PMID:25741868
- Knl1: ISO from ClinVar PMID:18414213
- Kptn (kaptin): ISO from ClinVar PMID:25741868
- Kras: ISO from ClinVar PMID:17056636; ISO from ClinVar PMID:26854235
- Kremen1: ISO from ClinVar PMID:28492532
- Krit1: ISO from ClinVar PMID:10508515
- Krt1: ISO from ClinVar PMID:25741868
- Krt12: ISO from ClinVar PMID:28492532
- Krt14: ISO from ClinVar PMID:10583131
- Krt16: ISO from ClinVar PMID:28492532
- Krt17: ISO from ClinVar PMID:11809119
- Krt2: ISO from ClinVar PMID:28492532
- Krt5: ISO from ClinVar PMID:1049409
- Krt6a (keratin 6A): ISO from ClinVar PMID:28492532
- Krt6b: ISO from ClinVar PMID:25741868
- Krt9 (keratin 9): ISO from ClinVar PMID:22262370
- L1cam: ISO from ClinVar PMID:10797421
- L2hgdh: ISO from ClinVar PMID:28492532
- Lama1 (laminin, alpha 1): ISO from ClinVar PMID:25741868
- Lama2: ISO from ClinVar PMID:10611118
- Lama3: ISO from ClinVar PMID:25741868
- Lama5: ISO from ClinVar PMID:24130771
- Lamb1: ISO from ClinVar PMID:25741868
- Lamb2 (laminin, beta 2): ISO from ClinVar PMID:25741868
- Lamb3: ISO from ClinVar PMID:25741868
- Lamc2: ISO from ClinVar PMID:25741868
- Lamc3: ISO from ClinVar PMID:21572413
- Large1: ISO from ClinVar PMID:28492532
- Lars2: ISO from ClinVar PMID:23541342; ISO from ClinVar PMID:24033266
- Lbr: ISO from ClinVar PMID:25741868
- Lca5: ISO from ClinVar PMID:17546029
- Lct: ISO from ClinVar PMID:28492532
- Ldha: ISO from ClinVar PMID:25741868
- Lemd3: ISO from ClinVar PMID:25741868
- Letm1: ISO from ClinVar PMID:28492532
- Lfng: ISO from ClinVar PMID:28492532
- Lgi1: ISO from ClinVar PMID:15079011
- Lgi4: ISO from ClinVar PMID:25741868
- Lhfpl5: ISO from ClinVar PMID:24033266
- Lhx3: ISO from ClinVar PMID:25741868
- Lhx4: ISO from ClinVar PMID:28492532
- Lias (lipoic acid synthetase): ISO from ClinVar PMID:17576681
- Lifr: ISO from ClinVar PMID:25741868
- Lig4 (ligase IV, DNA, ATP-dependent): ISO from ClinVar PMID:11779494
- Lim2: ISO from ClinVar PMID:28492532
- Lins1 (lines homolog 1): ISO from ClinVar PMID:25741868
- Liph: ISO from ClinVar PMID:28492532
- Litaf: ISO from ClinVar PMID:15776429
- Lman1: ISO from ClinVar PMID:25741868
- Lmbr1: ISO from ClinVar PMID:25741868
- Lmbrd1: ISO from ClinVar PMID:19136951; ISO from ClinVar PMID:28492532
- Lmbrd2: ISO from ClinVar PMID:25741868
- Lmna: ISO from ClinVar PMID:10908904
- Lmnb1: ISO from ClinVar PMID:25741868
- Lmod3: ISO from ClinVar PMID:25741868
- Lmx1b: ISO from ClinVar PMID:19194568
- Lonp1: ISO from ClinVar PMID:25741868
- Loxhd1: ISO from ClinVar PMID:24033266
- Lpin1: ISO from ClinVar PMID:25741868
- Lpin2: ISO from ClinVar PMID:25741868
- Lrba: ISO from ClinVar PMID:25741868
- Lrit3 (leucine-rich repeat, immunoglobulin-like and transmembrane domains 3): ISO from ClinVar PMID:28492532
- Lrp2: ISO from ClinVar PMID:17632512
- Lrp4: ISO from ClinVar PMID:25741868
- Lrp5: ISO from ClinVar PMID:11719191
- Lrp6: ISO from ClinVar PMID:25741868
- Lrpprc (leucine-rich PPR-motif containing): ISO from ClinVar PMID:17576681
- Lrrk1 (leucine-rich repeat kinase 1): ISO from ClinVar PMID:28492532
- Lrrk2: ISO from ClinVar PMID:15541309; ISO from ClinVar PMID:16172858
- Lrsam1: ISO from ClinVar PMID:17576681
- Lss (lanosterol synthase): ISO from ClinVar PMID:28492532
- Ltbp2: ISO from ClinVar PMID:25741868
- Ltbp3: ISO from ClinVar PMID:25741868
- Ltbp4: ISO from ClinVar PMID:25741868
- Lyn: ISO from ClinVar PMID:28492532
- Lyrm7 (LYR motif containing 7): ISO from ClinVar PMID:28492532
- Lyst: ISO from ClinVar PMID:11857544
- Lyz2: ISO from ClinVar PMID:25741868
- Macf1: ISO from ClinVar PMID:25741868
- Madd: ISO from ClinVar PMID:25741868
- Maf: ISO from ClinVar PMID:25741868
- Mafb: ISO from ClinVar PMID:25741868
- Mag: ISO from ClinVar PMID:28492532
- Maged2: ISO from ClinVar PMID:28492532
- Magel2: ISO from ClinVar PMID:25473036; ISO from ClinVar PMID:25741868
- Magt1: ISO from ClinVar PMID:28492532
- Mak: ISO from ClinVar PMID:25741868
- Malt1: ISO from ClinVar PMID:25741868
- Mamld1: ISO from ClinVar PMID:28492532
- Man1b1: ISO from ClinVar PMID:21763484
- Man2b1: ISO from ClinVar PMID:15035660
- Manba: ISO from ClinVar PMID:2079835
- Maoa (monoamine oxidase A): ISO from ClinVar PMID:25741868
- Map1b: ISO from ClinVar PMID:25741868
- Map2k1 (mitogen-activated protein kinase kinase 1): ISO from ClinVar PMID:18456719
- Map3k1: ISO from ClinVar PMID:25741868
- Map3k20: ISO from ClinVar PMID:28492532
- Map3k7: ISO from ClinVar PMID:28492532
- Map4k4 (mitogen-activated protein kinase kinase kinase kinase 4): ISO from ClinVar PMID:25741868
- Mapk8ip3: ISO from ClinVar PMID:25741868
- Mapkbp1: ISO from ClinVar PMID:25741868
- Mapre2 (microtubule-associated protein, RP/EB family, member 2): ISO from ClinVar PMID:25741868
- Mapt: ISO from ClinVar PMID:28492532
- Marveld2: ISO from ClinVar PMID:24033266
- Masp1: ISO from ClinVar PMID:25741868
- Mast1: ISO from ClinVar PMID:12614677
- Mast3: ISO from ClinVar PMID:25741868
- Mat1a: ISO from ClinVar PMID:25741868
- Matn3: ISO from ClinVar PMID:11479597
- Matr3: ISO from ClinVar PMID:25741868
- Mbd4: ISO from ClinVar PMID:25741868
- Mbd5: ISO from ClinVar PMID:17847001
- Mboat7: ISO from ClinVar PMID:25741868
- Mbtps1: ISO from ClinVar PMID:28492532
- Mbtps2: ISO from ClinVar PMID:25741868
- Mc2r: ISO from ClinVar PMID:25741868
- Mccc1: ISO from ClinVar PMID:10485305; ISO from ClinVar PMID:16010683
- Mccc2: ISO from ClinVar PMID:25741868
- Mcee: ISO from ClinVar PMID:25741868
- Mcidas: ISO from ClinVar PMID:28492532
- Mcm3ap: ISO from ClinVar PMID:25741868
- Mcm9: ISO from ClinVar PMID:25741868
- Mcoln1: ISO from ClinVar PMID:10973263
- Mcph1: ISO from ClinVar PMID:18414213
- Mctp2: ISO from ClinVar PMID:25741868
- Mdh2: ISO from ClinVar PMID:25741868
- Mecom: ISO from ClinVar PMID:25741868
- Mecp2: ISO from ClinVar PMID:10508514
- Mecr: ISO from ClinVar PMID:25741868
- Med12: ISO from ClinVar PMID:10405444
- Med12l: ISO from ClinVar PMID:25741868
- Med13: ISO from ClinVar PMID:25741868
- Med13l: ISO from ClinVar PMID:12738880
- Med17: ISO from ClinVar PMID:25741868
- Med23: ISO from ClinVar PMID:25741868
- Med25: ISO from ClinVar PMID:25741868
- Med27: ISO from ClinVar PMID:25741868
- Mef2c: ISO from ClinVar PMID:18414213; ISO from ClinVar PMID:22498567
- Mefv (Mediterranean fever): ISO from ClinVar PMID:10090880
- Megf10: ISO from ClinVar PMID:25741868
- Megf8: ISO from ClinVar PMID:25741868
- Meis2: ISO from ClinVar PMID:25741868
- Mettl23: ISO from ClinVar PMID:25741868
- Mff: ISO from ClinVar PMID:25741868
- Mfn2: ISO from ClinVar PMID:12527753
- Mfsd2a: ISO from ClinVar PMID:17576681
- Mfsd8: ISO from ClinVar PMID:17564970
- Mgat2: ISO from ClinVar PMID:25741868
- Mgme1: ISO from ClinVar PMID:25741868
- Mib1: ISO from ClinVar PMID:25741868
- Micos13 (mitochondrial contact site and cristae organizing system subunit 13): ISO from ClinVar PMID:25954003
- Micu1: ISO from ClinVar PMID:24336167
- Mid1: ISO from ClinVar PMID:25741868
- Mipep: ISO from ClinVar PMID:24033266
- Mkks: ISO from ClinVar PMID:25741868
- Mks1: ISO from ClinVar PMID:16415886
- Mlc1: ISO from ClinVar PMID:25741868
- Mlph: ISO from ClinVar PMID:28492532
- Mlycd: ISO from ClinVar PMID:25741868
- Mmaa: ISO from ClinVar PMID:25741868
- Mmab: ISO from ClinVar PMID:23707710
- Mmachc: ISO from ClinVar PMID:11261516
- Mme: ISO from ClinVar PMID:25741868
- Mmp14: ISO from ClinVar PMID:28492532
- Mmp2: ISO from ClinVar PMID:28492532
- Mmp20 (matrix metallopeptidase 20 (enamelysin)): ISO from ClinVar PMID:15744043
- Mn1: ISO from ClinVar PMID:25741868
- Mnx1: ISO from ClinVar PMID:25741868
- Mocs1: ISO from ClinVar PMID:17576681
- Mocs2 (molybdenum cofactor synthesis 2): ISO from ClinVar PMID:25741868
- Mogs: ISO from ClinVar PMID:25741868
- Morc2a: ISO from ClinVar PMID:17576681
- Mpdu1: ISO from ClinVar PMID:28492532
- Mpdz: ISO from ClinVar PMID:16199547
- Mpi: ISO from ClinVar PMID:28492532
- Mpl (Mpl proto-oncogene, thrombopoietin receptor): ISO from ClinVar PMID:25741868
- Mplkip: ISO from ClinVar PMID:28492532
- Mpz: ISO from ClinVar PMID:10071056
- Mpzl2: ISO from ClinVar PMID:38197511
- Mrap (melanocortin 2 receptor accessory protein): ISO from ClinVar PMID:34174832
- Mras: ISO from ClinVar PMID:25741868
- Mrpl44: ISO from ClinVar PMID:25741868
- Mrps22: ISO from ClinVar PMID:25741868
- Mrps34: ISO from ClinVar PMID:28492532
- Msl3 (MSL complex subunit 3): ISO from ClinVar PMID:16227571
- Msn: ISO from ClinVar PMID:28492532
- Msrb3: ISO from ClinVar PMID:24033266
- Msto1: ISO from ClinVar PMID:25741868
- Msx1: ISO from ClinVar PMID:28492532
- Msx2: ISO from ClinVar PMID:28492532
- Mtfmt: ISO from ClinVar PMID:21907147
- Mthfd1: ISO from ClinVar PMID:28492532
- Mthfr: ISO from ClinVar PMID:25741868
- Mtm1: ISO from ClinVar PMID:28492532
- Mtmr2: ISO from ClinVar PMID:12668758
- Mto1: ISO from ClinVar PMID:22608499
- Mtor: ISO from ClinVar PMID:17360675
- Mtpap: ISO from ClinVar PMID:25741868
- Mtr: ISO from ClinVar PMID:12068375
- Mtrr: ISO from ClinVar PMID:25741868
- Mttp (microsomal triglyceride transfer protein): ISO from ClinVar PMID:25741868
- Muc1: ISO from ClinVar PMID:25741868
- Mug5 (murinoglobulin 5): ISO from ClinVar PMID:25741868
- Musk: ISO from ClinVar PMID:25741868
- Mvk: ISO from ClinVar PMID:10369261
- Mybpc1: ISO from ClinVar PMID:25741868
- Mycn: ISO from ClinVar PMID:15821734
- Myd88: ISO from ClinVar PMID:28492532
- Myh10: ISO from ClinVar PMID:25741868
- Myh11: ISO from ClinVar PMID:12515542
- Myh14: ISO from ClinVar PMID:24033266
- Myh2: ISO from ClinVar PMID:25741868
- Myh3: ISO from ClinVar PMID:25741868
- Myh7: ISO from ClinVar PMID:28492532
- Myh9: ISO from ClinVar PMID:24033266
- Myo15a (myosin XVA): ISO from ClinVar PMID:15654330
- Myo18b: ISO from ClinVar PMID:25741868
- Myo1e: ISO from ClinVar PMID:25741868
- Myo3a: ISO from ClinVar PMID:24033266
- Myo5a (myosin VA): ISO from ClinVar PMID:25741868
- Myo5b: ISO from ClinVar PMID:25741868
- Myo6: ISO from ClinVar PMID:18212818
- Myo7a: ISO from ClinVar PMID:15300860
- Myo9a: ISO from ClinVar PMID:25741868
- Myorg: ISO from ClinVar PMID:25741868
- Myrf (myelin regulatory factor): ISO from ClinVar PMID:25741868
- Mysm1: ISO from ClinVar PMID:28492532
- Myt1l: ISO from ClinVar PMID:25741868
- Naa10: ISO from ClinVar PMID:25741868
- Naa15: ISO from ClinVar PMID:25741868
- Nacc1: ISO from ClinVar PMID:25741868
- Nadk2: ISO from ClinVar PMID:28492532
- Nadsyn1: ISO from ClinVar PMID:25741868
- Naga: ISO from ClinVar PMID:11251574; ISO from ClinVar PMID:28492532
- Naglu: ISO from ClinVar PMID:25741868
- Nags: ISO from ClinVar PMID:12594532
- Nalcn: ISO from ClinVar PMID:17576681
- Nars2: ISO from ClinVar PMID:25741868
- Naxd: ISO from ClinVar PMID:25741868
- Naxe: ISO from ClinVar PMID:28492532
- Nbas: ISO from ClinVar PMID:25741868
- Nbea: ISO from ClinVar PMID:25741868
- Nbeal2: ISO from ClinVar PMID:25741868
- Ncstn: ISO from ClinVar PMID:28492532
- Nde1: ISO from ClinVar PMID:25741868
- Ndrg1: ISO from ClinVar PMID:12872253
- Ndst1: ISO from ClinVar PMID:25741868
- Ndufa10 (NADH:ubiquinone oxidoreductase subunit A10): ISO from ClinVar PMID:25741868
- Ndufa12: ISO from ClinVar PMID:28492532
- Ndufa13: ISO from ClinVar PMID:28492532
- Ndufa6: ISO from ClinVar PMID:30245030
- Ndufa9: ISO from ClinVar PMID:17576681
- Ndufaf2: ISO from ClinVar PMID:16200211
- Ndufaf3: ISO from ClinVar PMID:25741868
- Ndufaf4: ISO from ClinVar PMID:28492532
- Ndufaf5: ISO from ClinVar PMID:25741868
- Ndufaf6: ISO from ClinVar PMID:25741868
- Ndufb11: ISO from ClinVar PMID:28492532
- Ndufb3: ISO from ClinVar PMID:22277967
- Ndufb8: ISO from ClinVar PMID:28492532
- Ndufs1: ISO from ClinVar PMID:25741868
- Ndufs2: ISO from ClinVar PMID:25741868
- Ndufs3: ISO from ClinVar PMID:28492532
- Ndufs4: ISO from ClinVar PMID:11165261
- Ndufs6: ISO from ClinVar PMID:15372108
- Ndufs7: ISO from ClinVar PMID:25741868
- Ndufs8: ISO from ClinVar PMID:25741868
- Ndufv1: ISO from ClinVar PMID:10080174
- Ndufv2: ISO from ClinVar PMID:25741868
- Neb: ISO from ClinVar PMID:24033266
- Necap1: ISO from ClinVar PMID:28492532
- Nectin4: ISO from ClinVar PMID:28492532
- Nedd4l: ISO from ClinVar PMID:25741868
- Nefh: ISO from ClinVar PMID:17576681
- Nefl: ISO from ClinVar PMID:12566280
- Nek1: ISO from ClinVar PMID:28492532
- Nek8 (NIMA (never in mitosis gene a)-related expressed kinase 8): ISO from ClinVar PMID:25741868
- Nek9: ISO from ClinVar PMID:25741868
- Nemf: ISO from ClinVar PMID:25741868
- Neu1: ISO from ClinVar PMID:17576681
- Neurod1: ISO from ClinVar PMID:25741868
- Neurod2: ISO from ClinVar PMID:34188164
- Neurog3: ISO from ClinVar PMID:25741868
- Nexmif: ISO from ClinVar PMID:25741868
- Nf1: ISO from ClinVar PMID:10678181
- Nfasc: ISO from ClinVar PMID:25741868
- Nfia: ISO from ClinVar PMID:1618796
- Nfix: ISO from ClinVar PMID:20673863
- Nfkb1: ISO from ClinVar PMID:25741868
- Nfkb2: ISO from ClinVar PMID:25741868
- Nfkbia: ISO from ClinVar PMID:28492532
- Nfu1: ISO from ClinVar PMID:25741868
- Ngly1: ISO from ClinVar PMID:24651605
- Nhej1: ISO from ClinVar PMID:28492532
- Nherf1 (NHERF family PDZ scaffold protein 1): ISO from ClinVar PMID:28492532
- Nhlrc1 (NHL repeat containing 1): ISO from ClinVar PMID:12958597
- Nhlrc2: ISO from ClinVar PMID:25741868
- Nhs: ISO from ClinVar PMID:14564667
- Nipa1: ISO from ClinVar PMID:28492532
- Nipal4 (NIPA-like domain containing 4): ISO from ClinVar PMID:28492532
- Nipbl: ISO from ClinVar PMID:15146185
- Nkap: ISO from ClinVar PMID:25741868
- Nkx2-6: ISO from ClinVar PMID:25741868
- Nkx3-2: ISO from ClinVar PMID:28492532
- Nkx6-2: ISO from ClinVar PMID:25741868
- Nlgn1: ISO from ClinVar PMID:25741868
- Nlgn3: ISO from ClinVar PMID:23849776
- Nlrc4: ISO from ClinVar PMID:28492532
- Nlrp12: ISO from ClinVar PMID:25741868
- Nlrp1a: ISO from ClinVar PMID:25741868
- Nlrp3: ISO from ClinVar PMID:21058222
- Nmnat1: ISO from ClinVar PMID:20301475
- Nnt: ISO from ClinVar PMID:28492532
- Nobox: ISO from ClinVar PMID:25741868
- Nod2: ISO from ClinVar PMID:16199547
- Nodal: ISO from ClinVar PMID:19064609
- Nog: ISO from ClinVar PMID:16532400
- Nono: ISO from ClinVar PMID:22416126
- Notch1: ISO from ClinVar PMID:18660822
- Notch2: ISO from ClinVar PMID:22209762
- Notch3: ISO from ClinVar PMID:19539236
- Nova2: ISO from ClinVar PMID:25741868
- Npc1: ISO from ClinVar PMID:10521290
- Npc2: ISO from ClinVar PMID:24386122
- Nphp1: ISO from ClinVar PMID:25741868
- Nphp4: ISO from ClinVar PMID:25741868
- Nphs2: ISO from ClinVar PMID:11805166
- Npr2: ISO from ClinVar PMID:15146390
- Npr3: ISO from ClinVar PMID:28492532
- Nprl2: ISO from ClinVar PMID:25741868
- Nprl3: ISO from ClinVar PMID:16199547
- Nr0b1: ISO from ClinVar PMID:25741868
- Nr2e3: ISO from ClinVar PMID:25741868
- Nr2f1: ISO from ClinVar PMID:28492532
- Nr2f2: ISO from ClinVar PMID:28492532
- Nr3c1: ISO from ClinVar PMID:25741868
- Nr3c2: ISO from ClinVar PMID:16972228
- Nr4a2: ISO from ClinVar PMID:25741868
- Nrap: ISO from ClinVar PMID:25741868
- Nrcam: ISO from ClinVar PMID:25741868
- Nrip1: ISO from ClinVar PMID:25741868
- Nrl: ISO from ClinVar PMID:28492532
- Nrros: ISO from ClinVar PMID:25741868
- Nrxn1: ISO from ClinVar PMID:17034946
- Nsd1: ISO from ClinVar PMID:11226167
- Nsd2 (nuclear receptor binding SET domain protein 2): ISO from ClinVar PMID:25188243
- Nsdhl (NAD(P) dependent steroid dehydrogenase-like): ISO from ClinVar PMID:25741868
- Nsun2: ISO from ClinVar PMID:17120046; ISO from ClinVar PMID:22541559
- Nsun3: ISO from ClinVar PMID:28492532
- Nt5c2: ISO from ClinVar PMID:28492532
- Ntrk1: ISO from ClinVar PMID:10330344
- Ntrk2: ISO from ClinVar PMID:28492532
- Nubpl: ISO from ClinVar PMID:20818383
- Nup107 (nucleoporin 107): ISO from ClinVar PMID:25741868
- Nup93: ISO from ClinVar PMID:25741868
- Nus1 (NUS1 dehydrodolichyl diphosphate synthase subunit): ISO from ClinVar PMID:28492532
- Nxf2: ISO from ClinVar PMID:28106320
- Nyx: ISO from ClinVar PMID:28492532
- Oat: ISO from ClinVar PMID:28492532
- Obsl1 (obscurin-like 1): ISO from ClinVar PMID:28492532
- Oca2: ISO from ClinVar PMID:10649493
- Ocln: ISO from ClinVar PMID:28386946
- Odad3: ISO from ClinVar PMID:25192045
- Odc1: ISO from ClinVar PMID:30475435
- Ogdhl (oxoglutarate dehydrogenase-like): ISO from ClinVar PMID:25741868
- Ogt: ISO from ClinVar PMID:12724313
- Olig2: ISO from ClinVar PMID:11337472
- Opa1: ISO from ClinVar PMID:14961560
- Opa3 (optic atrophy 3): ISO from ClinVar PMID:28492532
- Ophn1: ISO from ClinVar PMID:10818214
- Optn: ISO from ClinVar PMID:11834836
- Orc1: ISO from ClinVar PMID:16199547
- Orc4: ISO from ClinVar PMID:28492532
- Osgep (O-sialoglycoprotein endopeptidase): ISO from ClinVar PMID:16199547
- Ostm1: ISO from ClinVar PMID:28492532
- Otc: ISO from ClinVar PMID:10799432
- Otoa: ISO from ClinVar PMID:25741868
- Otof: ISO from ClinVar PMID:24033266
